Organism: Sus scrofa
Source: Gene Ontology annotations
Aspect: biological process
Evidence codes: IEA electronic annotation; ISS sequence or structural similarity

Genes annotated directly (3):
- IRF2BP2 (interferon regulatory factor 2 binding protein 2): involved in, IEA
- KIT (KIT proto-oncogene, receptor tyrosine kinase): involved in, ISS
- SPIB (Spi-B transcription factor): involved in, IEA

Further genes annotated to more specific terms (5):
ATM, ATP11C, LRRC8A, RAG1, RAG2

GO term: immature B cell differentiation
The process in which a precursor cell type acquires the specialized features of an immature B cell.
Identifier: GO:0002327
Synonyms: immature B lymphocyte differentiation; immature B-cell differentiation; immature B-lymphocyte differentiation
Parent terms: is a B cell differentiation
Child terms with annotated genes: pre-B cell differentiation (5)
